PD218604
Homo sapiens, Probes & Drugs

Targets (4):
- ACE (angiotensin I converting enzyme): biochemical pActivity 8.49
- ACE2 (angiotensin converting enzyme 2): biochemical pActivity 8.85
- CPA1 (carboxypeptidase A1): biochemical pActivity 4.96
- MME (membrane metalloendopeptidase): biochemical pActivity 9.55
